# Regulatory RNA pathways

Organism: Homo sapiens
Source: Harmonizome dataset Reactome Pathways
Set type: pathway
Association: protein-pathway associations from curated pathways
Measurement: association by literature curation

Genes (100):
TDRD1, NUP214, NUP85, POLR2C, POLR2F, H3C15, TDRD9, DGCR8, NUP37, DDX4, HSP90AA1, POLR2A, ASZ1, NUP210, H4C1, SEH1L, TSNAX, H2BC11, H2AC14, NUP58, POLR2B, H2AC6, NUP160, H2BC17, RAN,
NUP35, H2AB1, TNRC6C, H2AZ1, POLR2K, TDRD12, IPO8, H2BC15, POM121, FKBP6, NUP93, H2BC3, NUP43, NUP62, H2BC26, NUP107, POLR2J, NUP153, TDRD6, H2AC18, NUP205, H2BC5, POLR2L, H3-3A, PIWIL4,
AGO3, TPR, PRKRA, H2BC12L, H2BC4, NUP155, H2BC1, TNRC6A, POLR2D, TSN, MAEL, AGO1, PIWIL1, NUP98, NUP188, H2BC12, NUP50, POLR2E, POLR2G, H2BC14, HENMT1, MOV10L1, POLR2H, TDRKH, TARBP2,
AGO2, PLD6, H2BC13, NUP42, H2AC20, PIWIL2, AAAS, RAE1, XPO5, DROSHA, H2BC9, H2AC7, NUP88, MYBL1, POLR2I, NUP133, DICER1, H2AX, NUP54, H3C1, H2BC21, TNRC6B, H2AC4, RANBP2, AGO4
